Organism: Escherichia coli K-12 MG1655
Source: iModulonDB, dataset precise1k
Method: independent component analysis of an RNA expression compendium
Expression variance explained: 0.03%

Member genes:
- luxS (b2687): S-ribosylhomocysteine lyase [Nucleotide transport and metabolism]
- arcA (b4401): DNA-binding transcriptional dual regulator ArcA [Transcription]

iModulon: arcA/luxS KO iModulon
Function: arcA KO
Category: Uncharacterized
